Organism: Homo sapiens
Source: Harmonizome dataset DisGeNET Gene-Disease Associations
Set type: disease
Association: gene-disease associations curated from genetic association studies
Measurement: genetic association by data aggregation from genome-wide association and other genetic association studies

Genes (21):
TLR4 MYOM2 CXCL13 LRPPRC AR IL6 FUT4 IL6R IL6ST IL1B MLYCD ABCG2 JAK1 VEGFA MUC1 IL1A SMUG1 ODC1 CD48 HLA-C HMGA2

Gene set: Angiolymphoid Hyperplasia
Link: https://www.disgenet.org/browser/0/1/0/C0017531
